Organism: Saccharomyces cerevisiae S288C
Source: Saccharomyces Genome Database phenotype annotations

Genes whose perturbation gives this phenotype (5):
- POG1 (Pog1p): overexpression, homozygous diploid PMID:23800735
- RPL17B (60S ribosomal protein uL22 RPL17B): gain of function, large-scale survey, mutant allele is a precise deletion of the intron PMID:22000012
- RPL26B (60S ribosomal protein uL24 RPL26B): gain of function, large-scale survey, mutant allele is a precise deletion of the intron PMID:22000012
- NRG1 (transcriptional regulator NRG1): null, classical genetics PMID:16607517
- SIS2 (phosphopantothenoylcysteine decarboxylase complex subunit SIS2): overexpression, classical genetics PMID:7565698

Phenotype: ionic stress resistance: increased (sodium chloride)
Parent terms: is a ionic stress resistance: increased
